Gene list: glutathione binding
Species: Homo sapiens
Database: Harmonizome dataset GO Molecular Function Annotations 2023
Description: Interacting selectively and non-covalently with glutathione; a tripeptide composed of the three amino acids cysteine, glutamic acid and glycine. (Gene Ontology, GO_0043295)
Link: http://amigo.geneontology.org/amigo/term/GO:0043295
Set type: molecular function
Association: gene-molecular function associations from curated gene annotations
Measurement: association by literature curation

Genes (10):
GSTM4, MMACHC, GSTM2, GSTM3, PTGES, LANCL1, PTGES2, GSS, MGST2, GSTM1
